# Inh L1-5 VIP CD27-AS1, allen brain

Organism: Homo sapiens
Source: Human Reference Atlas ASCT+B tables
Organ: allen brain
References: Bakken, Trygve E et al. 2021. “Comparative Cellular Analysis of Motor Cortex in Human, Marmoset and Mouse.” Nature 598 (7879): 111–19. https://doi.org/10.1038/s41586-021-03465-8.; https://doi.org/10.1038/s41586-021-03465-8

Gene markers (3):
ANKFN1 EGFEM1P IQGAP2

Located in: Primary motor cortex
